# Breast_Bonnefoi07_202genes

Organism: Homo sapiens
Source: GeneSigDB
Tissue: Breast
Study organism: Human
Platform: affy_U133_X3P
Source paper: PMID 18024211, Webtable11

Webtable 1.ÿAffymetrix X3P probeset identifiers for individual chemosensitivity predictors added to header

Genes (188):
ACOT13, ACTA2, ACTBP7, ACTN1, ACVR1B, AKAP12, ANKRD28, ANP32B, APOA4, APOC4, ARHGAP29, ARNT2, ARSF, ASL, ASPHD1, ATP1A2, ATP6AP1, ATP6V1B2, B4GALT6, BAD, BANF1, BCKDK, BIK, BIN1, BLTP2,
BRD2, CALD1, CALU, CAPN1, CAPZA2, CAV1, CCDC88C, CCS, CD59, CDC42EP3, CDKN2A, CFL1, CLDN3, CNN3, COL1A2, CPNE1, CSPG4, CSTB, CTD-2165H16.1, CTD-2309M13.1, CXCR5, CYBA, CYP27A1, DAP3, DDR2,
DDX5, DENND2B, DLG3, DOHH, DSP, EGFR, EIF4A2, EIF5B, ENSA, EPCAM, ESD, ETS2, EZR, FAM13C, FANCA, FCMR, FEZ1, FIBP, FKBP2, FLNB, FLT1, FOXD1, FTSJ1, GABRA3, GAS1,
GGCX, GGT1, GNB2, GPM6B, GPNMB, GRIK5, GSN, GYPC, HMGN3, HTR2B, ID1, ID4, IFNA10, IFT140, INPP5A, KBTBD11, KIF22, KLF5, KLF9, KRT18, KRT7, KRT8, LAMA5, LAMC2, LCN2,
LIMK2, LPP, LY96, MAD2L1BP, MARCKS, MEST, MINDY2, MISP, MITF, MLANA, NBEAL2, NBR1, NCK2, NRP2, PAN2, PCGF1, PDE5A, PDLIM4, PDXK, PDZRN3, PEG10, PEX19, PHLDB1, PIKFYVE, PITPNM1,
PKP2, PKP3, PLLP, PLOD3, PLP1, PMP22, PODXL, PPP2R1A, PRR5, PSAP, PSMB6, PXDC1, RAB40C, RAB4B, RCAN1, RNF144A, RPS9, SASH1, SCHIP1, SCRN1, SETD2, SGCD, SGCE, SH3GL1, SLC23A2,
SLC25A17, SLC25A36, SLC6A1, SLC6A8, SMARCA1, SNAI2, SNORA11, SNRPF, SPINT2, SSR4, STK25, STXBP1, SYNGR2, TBCA, TCAP, TEX261, TIAL1, TK1, TLE1, TMEM184B, TPST1, TSPAN4, TSPY6P, TSR1, TTR,
TUBB, TUBB4A, WBP4, YBX1, ZC3H7B, ZCCHC24, ZEB2, ZKSCAN1, ZNF185, ZNF337, ZNF516, ZNF629, ZSWIM7
